Myoblast, Muscle
Homo sapiens, CellMarker 2.0

Cell Ontology: CL:0000056
Papers: Single-nucleus RNA-seq of differentiating human myoblasts reveals the extent of fate heterogeneity. Nucleic acids research 2016 (PMID 27566152) | Human muscle-derived CLEC14A-positive cell regenerate muscle independent of PAX7. Nature communications 2019 (PMID 31852888)
Tissue: Muscle
Condition: normal

Marker genes (8):
- PCNA (proliferating cell nuclear antigen): single-cell sequencing (PMID 27566152)
- CDC20 (cell division cycle 20): single-cell sequencing (PMID 27566152)
- ID1 (inhibitor of DNA binding 1): single-cell sequencing (PMID 27566152)
- CDK1 (cyclin dependent kinase 1): single-cell sequencing (PMID 27566152)
- MYOD1 (myogenic differentiation 1): experiment (PMID 31852888)
- ID3 (inhibitor of DNA binding 3): single-cell sequencing (PMID 27566152)
- MYOG (myogenin): single-cell sequencing (PMID 27566152)
- TTN (titin): single-cell sequencing (PMID 27566152)
